PMC3030591__F4
Homo sapiens, Harmonizome dataset PFOCR Pathway Figure Associations 2023

Comparative Transcriptomic Analysis of Uveal Melanoma and Normal Uveal Melanocyte (Pathway Figure Optical Character Recognition, )

Study: PMC3030591
Link: https://pfocr.wikipathways.org/figures/PMC3030591__F4.html
Set type: pathway

Genes (73):
- AKT1 (AKT serine/threonine kinase 1)
- AKT2 (AKT serine/threonine kinase 2)
- AKT3 (AKT serine/threonine kinase 3)
- ARRB2 (arrestin beta 2)
- ATF2 (activating transcription factor 2)
- ATF4 (activating transcription factor 4)
- BRAF (B-Raf proto-oncogene, serine/threonine kinase)
- CASP2 (caspase 2)
- CASP3 (caspase 3)
- CRKL (CRK like proto-oncogene, adaptor protein)
- DAXX (death domain associated protein)
- DUSP10 (dual specificity phosphatase 10)
- EGF (epidermal growth factor)
- ELK1 (ETS transcription factor ELK1)
- FASLG (Fas ligand)
- FGF4 (fibroblast growth factor 4)
- FOS (Fos proto-oncogene, AP-1 transcription factor subunit)
- GCK (glucokinase)
- GNA12 (G protein subunit alpha 12)
- HRAS (HRas proto-oncogene, GTPase)
- HSPB2 (heat shock protein family B (small) member 2)
- IKBKB (inhibitor of nuclear factor kappa B kinase subunit beta)
- IL1A (interleukin 1 alpha)
- IL1B (interleukin 1 beta)
- JUN (Jun proto-oncogene, AP-1 transcription factor subunit)
- JUND (JunD proto-oncogene, AP-1 transcription factor subunit)
- KRAS (KRas proto-oncogene, GTPase)
- MAF (MAF bZIP transcription factor)
- MAP2K2 (mitogen-activated protein kinase kinase 2)
- MAP2K6 (mitogen-activated protein kinase kinase 6)
- MAP3K4 (mitogen-activated protein kinase kinase kinase 4)
- MAPK10 (mitogen-activated protein kinase 10)
- MAPK12 (mitogen-activated protein kinase 12)
- MAPK13 (mitogen-activated protein kinase 13)
- MAPK14 (mitogen-activated protein kinase 14)
- MAPK7 (mitogen-activated protein kinase 7)
- MAPK9 (mitogen-activated protein kinase 9)
- MAPKAPK2 (MAPK activated protein kinase 2)
- MAPT (microtubule associated protein tau)
- MEF2C (myocyte enhancer factor 2C)
- MOS (MOS proto-oncogene, serine/threonine kinase)
- MRAS (muscle RAS oncogene homolog)
- MYC (MYC proto-oncogene, bHLH transcription factor)
- NLK (nemo like kinase)
- PAK1 (p21 (RAC1) activated kinase 1)
- PAK2 (p21 (RAC1) activated kinase 2)
- PDGFB (platelet derived growth factor subunit B)
- PDGFRB (platelet derived growth factor receptor beta)
- PLA2G10 (phospholipase A2 group X)
- PPM1A (protein phosphatase, Mg2+/Mn2+ dependent 1A)
- PPP3CA (protein phosphatase 3 catalytic subunit alpha)
- PPP3CB (protein phosphatase 3 catalytic subunit beta)
- PPP3CC (protein phosphatase 3 catalytic subunit gamma)
- PPP3R2 (protein phosphatase 3 regulatory subunit B, beta)
- PRKACA (protein kinase cAMP-activated catalytic subunit alpha)
- PRKCE (protein kinase C epsilon)
- PRKCG (protein kinase C gamma)
- PRKCH (protein kinase C eta)
- PRKCZ (protein kinase C zeta)
- PTPN7 (protein tyrosine phosphatase non-receptor type 7)
- PTPRR (protein tyrosine phosphatase receptor type R)
- RAC2 (Rac family small GTPase 2)
- RAP1A (RAP1A, member of RAS oncogene family)
- RASA1 (RAS p21 protein activator 1)
- RASGRF2 (Ras protein specific guanine nucleotide releasing factor 2)
- RASGRP1 (RAS guanyl releasing protein 1)
- SRF (serum response factor)
- TAOK2 (TAO kinase 2)
- TGFB2 (transforming growth factor beta 2)
- TGFBR1 (transforming growth factor beta receptor 1)
- TGFBR2 (transforming growth factor beta receptor 2)
- TMEM37 (transmembrane protein 37)
- TNF (tumor necrosis factor)
